Organism: Homo sapiens
Source: DisGeNET, all sources
Class: Disease or Syndrome

Score 0.3 or more (3):
SLC26A4, FOXI1, KCNJ10

Score 0.1 to 0.3 (1):
SLC26A4-AS1

Score below 0.1, mostly text-mined (6):
- OTSC1 (otosclerosis 1)
- RENBP (renin binding protein)
- OTOF (otoferlin)
- SMUG1 (single-strand-selective monofunctional uracil-DNA glycosylase 1)
- TMPRSS3 (transmembrane serine protease 3)
- STRC (stereocilin)

Disease: DEAFNESS, AUTOSOMAL RECESSIVE 4, WITH ENLARGED VESTIBULAR AQUEDUCT
UMLS: C3538946
